regulation of establishment or maintenance of cell polarity
Canis lupus familiaris, Gene Ontology annotations

Any process that modulates the frequency, rate or extent of the specification, formation or maintenance of anisotropic intracellular organization or cell growth patterns.

Identifier: GO:0032878
Parent terms: is a regulation of cellular process
Regulates: regulates establishment or maintenance of cell polarity
Child terms with annotated genes: regulation of establishment of cell polarity (9)
Aspect: biological process
Evidence codes: IBA biological aspect of ancestor; IEA electronic annotation

Genes annotated directly (2):
- LLGL2 (LLGL scribble cell polarity complex component 2): involved in, IBA; IEA
- LLGL1 (LLGL scribble cell polarity complex component 1): involved in, IBA; IEA

Further genes annotated to more specific terms (9):
- CDH5 (cadherin 5)
- KRIT1 (KRIT1 ankyrin repeat containing)
- DOCK8 (dedicator of cytokinesis 8)
- ARFGEF1 (ADP ribosylation factor guanine nucleotide exchange factor 1)
- ANKFN1 (ankyrin repeat and fibronectin type III domain containing 1)
- ABL1 (ABL proto-oncogene 1, non-receptor tyrosine kinase)
- SHTN1 (shootin 1)
- KIF20B (kinesin family member 20B)
- PLEKHG3 (pleckstrin homology and RhoGEF domain containing G3)
